Organism: Arabidopsis thaliana
Source: AGRIS AtRegNet

DAP-seq targets, PMID 27203113 (960):
A/N-InvB AAPT1 ABA1 ABCB22 ABCB23 ABCC12 ABCC14 ABCG17 ABCG7 ABIL1 ABR1 ACS11 ACS2 ADT6 AGL21 AGL26 AGL44 AHG1 AHG11 AHL18 AHL22 AIB AIG1 AKN2 AL1
ALD1 AOC2 AOC3 APG12B APX3 ARA12 ARF16 ARF6 ARFB1C ARR3 AS2 ASG2 ASG8 ASL1 ASL15 AST91 AT1G01310 AT1G01471 AT1G01500 AT1G01670 AT1G02210 AT1G02650 AT1G02660 AT1G02670 AT1G03610
AT1G03740 AT1G05310 AT1G05710 AT1G05835 AT1G06923 AT1G07280 AT1G07400 AT1G09250 AT1G09665 AT1G09750 AT1G10410 AT1G10865 AT1G11470 AT1G11480 AT1G12130 AT1G12250 AT1G12570 AT1G12630 AT1G13130 AT1G14330 AT1G14430 AT1G14580 AT1G14590 AT1G14780 AT1G14910
AT1G14940 AT1G14950 AT1G14970 AT1G15770 AT1G15810 AT1G16022 AT1G16500 AT1G17430 AT1G17600 AT1G18090 AT1G18735 AT1G19320 AT1G19490 AT1G19660 AT1G19900 AT1G20990 AT1G21490 AT1G21670 AT1G21975 AT1G22570 AT1G22600 AT1G23240 AT1G23560 AT1G24060 AT1G24130
AT1G24330 AT1G26450 AT1G26795 AT1G26799 AT1G26930 AT1G27700 AT1G28020 AT1G29785 AT1G29980 AT1G30260 AT1G30475 AT1G30720 AT1G33785 AT1G34160 AT1G35370 AT1G42490 AT1G44820 AT1G45063 AT1G46696 AT1G47610 AT1G47970 AT1G48095 AT1G48820 AT1G50040 AT1G50050
AT1G50060 AT1G51400 AT1G51990 AT1G52210 AT1G52630 AT1G52770 AT1G53100 AT1G53540 AT1G54870 AT1G55100 AT1G55175 AT1G55360 AT1G58220 AT1G59725 AT1G59860 AT1G60460 AT1G62214 AT1G62270 AT1G62510 AT1G62520 AT1G62863 AT1G63040 AT1G63340 AT1G63720 AT1G64140
AT1G64142 AT1G64150 AT1G64250 AT1G64470 AT1G65090 AT1G65570 AT1G65875 AT1G65920 AT1G66475 AT1G66890 AT1G67300 AT1G67750 AT1G68110 AT1G68470 AT1G68810 AT1G69150 AT1G69330 AT1G69360 AT1G69570 AT1G70220 AT1G70880 AT1G71080 AT1G72020 AT1G72175 AT1G73170
AT1G74290 AT1G74448 AT1G74940 AT1G75050 AT1G75060 AT1G75510 AT1G75710 AT1G76220 AT1G76240 AT1G76360 AT1G76610 AT1G76620 AT1G76911 AT1G77682 AT1G77932 AT1G78030 AT1G79630 AT1G80040 AT2G01023 AT2G02498 AT2G02835 AT2G02870 AT2G04080 AT2G04680 AT2G05030
AT2G05190 AT2G05786 AT2G08986 AT2G11530 AT2G12680 AT2G14850 AT2G15012 AT2G15020 AT2G15320 AT2G15780 AT2G16240 AT2G16367 AT2G17080 AT2G17360 AT2G18220 AT2G18560 AT2G18570 AT2G19755 AT2G19930 AT2G20330 AT2G20350 AT2G20635 AT2G22320 AT2G23110 AT2G25697
AT2G26370 AT2G27160 AT2G28270 AT2G29500 AT2G29660 AT2G30060 AT2G30766 AT2G30940 AT2G31390 AT2G32470 AT2G33360 AT2G34186 AT2G35208 AT2G35820 AT2G36410 AT2G37030 AT2G37880 AT2G38250 AT2G38820 AT2G38970 AT2G39210 AT2G39670 AT2G39980 AT2G40004 AT2G41312
AT2G41400 AT2G41710 AT2G41800 AT2G41990 AT2G42420 AT2G42560 AT2G42920 AT2G42950 AT2G42970 AT2G43140 AT2G43255 AT2G43390 AT2G44340 AT2G44390 AT2G45360 AT2G45434 AT2G45685 AT2G46535 AT2G46580 AT2G47350 AT3G01513 AT3G01570 AT3G03626 AT3G03680 AT3G04600
AT3G04650 AT3G05260 AT3G05510 AT3G05640 AT3G05770 AT3G06750 AT3G06760 AT3G06895 AT3G07250 AT3G07690 AT3G08570 AT3G08636 AT3G09000 AT3G09375 AT3G09550 AT3G09570 AT3G09595 AT3G11150 AT3G11490 AT3G11580 AT3G11770 AT3G13130 AT3G13190 AT3G13480 AT3G13510
AT3G13610 AT3G14060 AT3G14172 AT3G14240 AT3G14340 AT3G14480 AT3G14880 AT3G14890 AT3G14970 AT3G15220 AT3G15310 AT3G15350 AT3G16010 AT3G16350 AT3G16780 AT3G17100 AT3G17110 AT3G18170 AT3G18215 AT3G18620 AT3G18870 AT3G19390 AT3G19690 AT3G21600 AT3G22410
AT3G23040 AT3G24390 AT3G25060 AT3G25810 AT3G26510 AT3G27250 AT3G27420 AT3G27590 AT3G27970 AT3G28350 AT3G28650 AT3G29110 AT3G29170 AT3G30170 AT3G30405 AT3G31023 AT3G32050 AT3G33058 AT3G42724 AT3G43654 AT3G45230 AT3G46350 AT3G48070 AT3G48230 AT3G48240
AT3G49307 AT3G49810 AT3G50340 AT3G50665 AT3G50751 AT3G50800 AT3G50990 AT3G52210 AT3G52440 AT3G52470 AT3G53010 AT3G53270 AT3G53990 AT3G54760 AT3G55230 AT3G56275 AT3G57010 AT3G57400 AT3G57620 AT3G57820 AT3G57880 AT3G57990 AT3G58180 AT3G58510 AT3G59500
AT3G60040 AT3G60090 AT3G60340 AT3G60680 AT3G60690 AT3G60780 AT3G61020 AT3G62070 AT3G63210 AT3G63450 AT4G00530 AT4G01030 AT4G01870 AT4G02090 AT4G02360 AT4G05049 AT4G05594 AT4G06598 AT4G06676 AT4G06700 AT4G08151 AT4G08490 AT4G09830 AT4G10780 AT4G11405
AT4G11810 AT4G11911 AT4G12100 AT4G12220 AT4G12270 AT4G12290 AT4G12840 AT4G13210 AT4G15450 AT4G15620 AT4G16140 AT4G16146 AT4G16500 AT4G16540 AT4G16650 AT4G16770 AT4G16970 AT4G17350 AT4G17390 AT4G17440 AT4G17560 AT4G17585 AT4G17670 AT4G18255 AT4G18660
AT4G18680 AT4G18810 AT4G18950 AT4G19360 AT4G20310 AT4G20820 AT4G21020 AT4G21300 AT4G22505 AT4G22560 AT4G22730 AT4G22980 AT4G24050 AT4G24140 AT4G25620 AT4G25780 AT4G26210 AT4G27270 AT4G27415 AT4G28840 AT4G29090 AT4G29415 AT4G29420 AT4G30410 AT4G30825
AT4G32640 AT4G33620 AT4G33800 AT4G33890 AT4G33970 AT4G35120 AT4G35240 AT4G36370 AT4G36530 AT4G37250 AT4G37510 AT4G37850 AT4G37860 AT4G38350 AT4G39110 AT4G39404 AT5G01170 AT5G01280 AT5G01734 AT5G01740 AT5G01849 AT5G02220 AT5G02540 AT5G02730 AT5G03370
AT5G03660 AT5G03995 AT5G05250 AT5G05965 AT5G07030 AT5G07730 AT5G07810 AT5G09240 AT5G10040 AT5G10060 AT5G10070 AT5G10278 AT5G10420 AT5G10504 AT5G11550 AT5G11620 AT5G12043 AT5G12270 AT5G12280 AT5G13400 AT5G14011 AT5G14090 AT5G14700 AT5G15265 AT5G15750
AT5G16140 AT5G16285 AT5G16800 AT5G18200 AT5G18320 AT5G19150 AT5G19315 AT5G19810 AT5G20670 AT5G21100 AT5G21110 AT5G21960 AT5G21970 AT5G22580 AT5G22620 AT5G24750 AT5G25430 AT5G25754 AT5G25790 AT5G26990 AT5G27930 AT5G28300 AT5G28620 AT5G29560 AT5G31804
AT5G33399 AT5G36200 AT5G36293 AT5G37070 AT5G37475 AT5G38096 AT5G38960 AT5G38975 AT5G39473 AT5G41120 AT5G42010 AT5G42620 AT5G42960 AT5G43410 AT5G43520 AT5G43800 AT5G43870 AT5G45220 AT5G45630 AT5G47225 AT5G47510 AT5G47610 AT5G47920 AT5G50175 AT5G51670
AT5G51812 AT5G51950 AT5G52390 AT5G52420 AT5G53010 AT5G53270 AT5G54530 AT5G55180 AT5G55560 AT5G56040 AT5G56367 AT5G57060 AT5G57123 AT5G57370 AT5G57391 AT5G57625 AT5G57730 AT5G57785 AT5G57790 AT5G60000 AT5G60270 AT5G61090 AT5G61990 AT5G61997 AT5G62910
AT5G63180 AT5G64640 AT5G65300 AT5G65305 AT5G65570 AT5G65650 AT5G65920 AT5G66080 AT5G66330 AT5G66590 AT5G66820 AT5G67020 AT5G67290 ATAF2 ATE1 ATG12A ATGSTF13 ATLIG4 ATMAK3 AtS40-3 ATX2 AUF1 BAG1 BAK1 BAM1
BAT5 BBX14 BCAT-2 BEE1 BEH2 BOP1 BOP2 BPC1 BRG2 BRH1 BRL3 BS1 BTI3 BXL2 bZIP75 CAT6 CBL1 CBL9 CEL3 CHL CHR38 CHX25 CID7 CKX3 CKX5
CLE5 CLPC1 COBL10 COL3 CRC CRF1 CSLD4 CSLG1 CSLG2 CSLG3 CSP3 CUC3 CYCD3;3 cycp3;1 CYCP3;2 CYP705A28 CYP707A3 CYP724A1 CYP78A6 CYP78A8 CYP78A9 CYP81F4 CYP82F1 CYP82G1 CYP83A1
CYP84A4 CYP89A7 CYP90D1 CYP94D1 ddf2 DES-1-LIKE DET2 DFL1 DML2 DMR6 DND1 dNK DOF2 DOT4 DPA4 DREB2B DYL1 E12A11 ECH2 EDA6 EDM2 ELF5A-3 ELO3 ENGase85A ENP
EPF1 EPF2 ERF-1 ERF1 ERF10 ESC ESK1 EXO70F1 FAD6 FAF1 FAH1 FBA2 FEI2 FEZ FHL FLP1 FP3 FT FUM2 FUS3 FZL GA3OX1 GA3OX3 GATA12 GATA2
GAUT3 GAUT7 GC5 GDI GH9B8 GH9C2 GLK2 GLP10 GLP7 GLR2.4 GPAT6 GRI GSTL3 GSTU9 GT72B1 GulLO5 HAC12 HAT14 HAT2 HB-2 HB4 HCF106 HEMD HRB1 HSL2
HSP81-2 HXK1 HXK3 IAA1 IAA7 IBH1 ICK3 IDL2 IDL3 ILR2 ITPK1 JKD JLO KINESIN-13A KUP10 KUP6 LBD10 LBD11 LBD20 LBD31 LBD42 LCD1 LCR19 LCR5 LCR58
LCR68 LCR80 LigB LPR1 LSH10 LSH6 LSH9 M10 M17 MAC3B MAP70-2 MBD7 MCT2 MEA MES1 MGP MIPS1 MIR164b MIR164c MIR393b MIR396b MIR399b MIR823 MIR858a MOP10
MPK9 MRPL11 MS1 MYB112 MYB113 MYB117 MYB31 MYB36 MYB52 MYB56 MYB70 MYB74 MYB83 MYB85 MYC2 NAC032 NAC047 NAC048 NAC102 NAC103 NAC3 NAD-ME2 NADK2 NAP1;4 NCED2
NCED6 NKS1 NPR4 NRT1.7 NST-K1 OFP15 OFP6 OPT3 OZS1 PAA1 PAB1 PAKRP1 PAP3 PCK2 PDF2 PDF2.1 PDK PEI1 PGR5 PGSIP5 PGSIP7 PHR1 PHS1 PHT1;7 PHT1;8
PIF7 PIL2 PIP5K2 PLAT3 PLP8 PLP9 PME61 PMEI5 PMEPCRF POP1 PP2-B14 PR-1-LIKE PRA1.A2 PRA1.G2 PRXR1 PSKR2 PUB18 PUB25 PUB26 PUB29 PUMP1 PUP11 PYL2 PYL3 PYL5
RABA5E RABG1 RAD5 RALF23 RALFL21 RANGAP1 RbcX1 RGXT3 RHA3B RIF10 RKD5 RLP29 RNEE/G ROP1 ROT4 RPL23AA RPS9 RPT1A RRF RTFL1 RTFL15 RTFL16 RTFL8 RTL2 RXW8
SAG12 SAG13 SAUR36 SBTI1.1 scpl16 SD3 SDH2-3 SDS SGR5 SHOT1 SHR SIB1 SIP3 SIR SK12 smB SMO2-1 SMO2-2 SOB3 SOS5 SPIK SPS1F SQE3 SRF4 SRS7
SSL2 SSL4 STE1 STP2 STZ SUA SUT2 SWEET12 SWI1 SWN SYP52 TAS3b TBL32 TBL34 TEL1 TI1 TOPP2 TOPP3 TOPP7 TPPD TPPI TPR15 TRFL5 TRM11 TRM9
TRP1 TRX5 TSB2 TT10 U3B UBC10 UBP6 UCNL UGT73B4 UGT73B5 UGT75B1 UGT75B2 UGT87A2 UMAMIT13 UMAMIT43-psi URO UVI4-LIKE UVR8 VIM1 VIM5 WIN2 WOX4 WRI4 WRKY23 WRKY47
WRKY70 WRKY75 WSIP2 XTH24 YLS2 YSL7 YUC11 ZF1 ZFN2 ZIP5

Transcription factor: BZR1 (AT1G75080)
